Organism: Homo sapiens
Source: miEAA, GO Annotations indirect mature

microRNAs (24):
hsa-miR-124-3p hsa-miR-1277-5p hsa-miR-1295b-3p hsa-miR-190a-3p hsa-miR-208a-3p hsa-miR-208b-3p hsa-miR-218-5p hsa-miR-26b-5p hsa-miR-3121-3p hsa-miR-331-3p hsa-miR-34a-5p hsa-miR-410-3p hsa-miR-4789-5p hsa-miR-484 hsa-miR-495-3p hsa-miR-499a-5p hsa-miR-5011-5p hsa-miR-551b-5p hsa-miR-5688 hsa-miR-6083 hsa-miR-7-1-3p hsa-miR-7-2-3p hsa-miR-8485 hsa-miR-95-5p

microRNA set: glycerolipid metabolic process (GO:0046486)
